Organism: Macaca mulatta
Source: Gene Ontology annotations
Aspect: biological process
Evidence codes: IBA biological aspect of ancestor; IEA electronic annotation

Genes annotated directly (3):
- ALOX5 (arachidonate 5-lipoxygenase): involved in, IEA
- SERPINE1 (serpin family E member 1): involved in, IEA; IBA
- TNF (tumor necrosis factor): involved in, IEA

GO term: negative regulation of vascular wound healing
Any process that decreases the rate, frequency, or extent of blood vessel formation when new vessels emerge from the proliferation of pre-existing blood vessels and contribute to the series of events that restore integrity to damaged vasculature.
Identifier: GO:0061044
Parent terms: is a negative regulation of angiogenesis; is a regulation of vascular wound healing; is a negative regulation of wound healing
Regulates: negatively regulates vascular wound healing
